Organism: Mus musculus
Source: miEAA, GO Annotations indirect mature

microRNAs (28):
- mmu-let-7b-5p
- mmu-miR-1192
- mmu-miR-125b-5p
- mmu-miR-149-5p
- mmu-miR-150-5p
- mmu-miR-155-5p
- mmu-miR-185-5p
- mmu-miR-24-3p
- mmu-miR-29a-3p
- mmu-miR-29b-1-5p
- mmu-miR-31-5p
- mmu-miR-324-5p
- mmu-miR-326-3p
- mmu-miR-3473a
- mmu-miR-466d-5p
- mmu-miR-466h-5p
- mmu-miR-466i-5p
- mmu-miR-466j
- mmu-miR-466k
- mmu-miR-466l-5p
- mmu-miR-466m-5p
- mmu-miR-466n-5p
- mmu-miR-495-3p
- mmu-miR-669m-5p
- mmu-miR-690
- mmu-miR-714
- mmu-miR-741-3p
- mmu-miR-882

microRNA set: positive regulation of hepatic stellate cell activation (GO:2000491)
